Organism: Caenorhabditis elegans
Source: Alliance of Genome Resources curated wild-type expression

Genes expressed here (2):
- egl-18 (Putative transcription factor egl-18): (Nematoda Life Stage, in situ reporter) PMID:11532911
- elt-6 (Transcription factor elt-6): (Nematoda Life Stage, in situ reporter) PMID:11532911

Structure: ABarapppap
embryonic cell
Identifier: WBbt:0005855
Parent terms: is a embryonic cell
